REPIN1 (replication initiator 1)
Homo sapiens, ChEA3 tissue library, other lower GI

Content: genes co-expressed with the factor in samples of this tissue

Co-expressed genes (300):
MINK1, LRP5, CEP170B, ABR, ST14, HDGF, DAB2IP, CHMP4B, TSNARE1, GRK2, AKAP1, CMIP, FGFR4, HNRNPUL2-BSCL2, SRC, HNRNPL, STK11, DGKZ, CALM3, CDX2, ATXN2L, NHSL3, PFN1, PTPRF, U2AF2,
MGAT4B, AKAP17A, SBF1, DHX38, PHRF1, HMGA1, KHSRP, MMP15, PCNX3, MYO18A, ZC3H7B, ENGASE, ARAP1, WDR1, RAVER1, SDF4, SLC45A3, FOXA3, APH1A, RXRA, RP11-958N24.1, SPNS2, ACSS1, RNF44, OGDH,
SYNPO, RUSF1, FLII, SMG5, REG4, MFN2, FBRSL1, ILRUN, LASP1, NUCB1, RAPGEF1, EHBP1L1, ITM2C, ERBB2, CDC42EP5, GNB1, DOT1L, INTS1, BCL2L2, KLF13, FURIN, BAHCC1, CAPN15, NECTIN1, TNRC18,
VAV2, TFF3, CSNK1G2, MYH14, H1-10, ENTPD6, EFHD2, ARHGEF18, TRAPPC14, PIK3C2B, ARHGEF10L, AGRN, TNFRSF14, USP19, GRAMD4, SF3A1, FBRS, PFKL, POM121, AKT1, SREBF2, PIEZO1, ITPR3, EEF2, SLC12A7,
MAU2, JADE2, NOP53, SENP3, WNK2, CTSZ, NHERF1, PLEKHA6, SLC39A5, EFNA2, CNOT12, AMN, DDX23, AMDHD2, DVL1, PYGO2, P4HB, MOGS, MNX1, PRAG1, MYO1D, ADD1, PLCB3, TMEM164, SLC22A23,
EXOC3, NRARP, KIF1C, PI4KA, THRA, CAMSAP3, MUS81, BRPF3, EIF4G1, SLC9A3, MLLT1, CYP2S1, DLST, PLXNA2, MAN2B1, DOK4, WWP2, TAOK2, MIB2, PLEKHG6, PPP1R1B, GNA11, NOTCH1, PRRC2A, PTK2B,
MADD, PLEC, FCGRT, EFNB1, ARHGAP27, TTYH3, AC009014.3, NKX2-3, ARHGEF1, CDHR5, ELF4, GRB2, LGALS4, USH1C, ZFPM1, ZNF511-PRAP1, HIRA, SLC6A7, TMEM94, LENG8, FOXP4, SDHA, ANO9, CHTF8, GPR142,
B3GNT3, UBE2Q1, ANAPC2, MLLT6, VASP, ABHD17A, MYRF, MAPK13, CERK, TBC1D9B, CDK18, BRD1, ZER1, MPRIP, EIF2AK1, HNF1A, FOXF1, ACO2, CAMK2N1, PPIF, RALGDS, CPSF1, SSTR5, DAP, URAD,
MISP, SIPA1L3, QARS, PKD1P1, TMEM176A, GAK, DCAF11, KMT2D, EIF4H, NEUROG3, ATOH1, ARF3, HNF4A, MARK2, LPCAT4, SRCAP, GPA33, PRXL2B, MAN2C1, TMEM176B, TRIM14, PBX2, CEBPA, KDM5C, ACVR1B,
DAZAP2, PXN, SNRNP200, ARHGEF11, DVL3, TOM1L2, GBA2, PTBP1, DGKQ, CRAT, HECTD3, SOX9, PDXK, LMTK1, SH3BP5L, SUPT6H, IL22RA1, LRP10, RNF220, ISY1-RAB43, ZNRF2P1, RAP1GAP, DIDO1, SACK1E, AGPAT3,
CYP27A1, NYAP1, MTA1, TPRG1L, SFXN3, PGM1, MUC2, EPHB2, APOBR, EMILIN1, NCSTN, SUN2, GUCD1, ZNF687, TMEM238, TRIM26, SLC26A6, CBX7, MAPK3, ZNF219, SEMA4G, LARP1, MICALL2, ADCY6, ESPN,
RNF112, MYO7B, PRRC2B, ACTG1, DMPK, PGGHG, GATA6, SKI, CHRM4, CARD10, C2orf72, CRYL1, RAI1, AQP1, POLG, NEURL1, SEC24C, CGN, SNRNP70, ZDHHC3, MTMR11, SLC39A7, MAML1, SEPTIN8, HNRNPF
